Gene set: Lyme Disease
Species: Homo sapiens
Database: Enrichr library DisGeNET
Set type: genes associated with a disease
Resource: https://www.disgenet.org

Genes (129):
CXXC1, PLG, SGSM3, ERVK-9, HNRNPD, RREB1, MIP, IFNA13, ERVK-8, MMP1, CDCA5, ZNF253, RMRP, CCR7, MAPK14, ALOX5, HSPD1, RAB5A, CD38, POLD3, CDK5R1, TRBV20OR9-2, MNAT1, IL37, ERVK-25,
ERVK-19, PDLIM7, CFH, UBXN2B, CCNH, KARS1, PNO1, DCN, PRF1, ZNF763, TMED10, IL10, SGPP1, PEDS1, RAB22A, HSPA14, TLR1, CD8B, IRF7, ERVK-10, MMP9, ATP6V0D1, ERVK-24, CXCL11, TCEAL1,
FCN2, IFNG, GCHFR, GOLPH3, ERVK-21, TFPI, PRH1, ENO2, FHL1, TLR8, ZNF436, NFKB1, YBX3, CD40, NT5C2, UPK3B, IL23R, IL1B, IL17A, ELK3, CANX, ERVK-11, RHBDL2, CALM2, CCL2,
JUN, H3P16, EPHB2, MMP13, SRRM2, TGFB1, RRAS, PEDS1-UBE2V1, MAPK1, TNF, RBM45, MAZ, ANO10, FOXP3, CXCL8, ERVK-18, PTGES3, CXCL13, PTGS2, CSF2, LAMC2, IGH, PRH2, ZNF569, PTBP1,
RAD51, BLZF1, UBE2V1, ZNF629, NELFCD, MUC2, HPLH1, PTGS1, CDKN1A, IL12A, RHOBTB2, HLA-DRB1, CSRP3, IL6, IFNA1, ERVK-7, IFNL1, IFNB1, KRT10, RBMS3, MAP2K7, CALM3, SHC1, NUP37, SPP1,
CDK5R2, MARCKSL1, EBPL, TLR2
